Organism: Caenorhabditis elegans
Source: WormBase phenotype annotations

Genes whose perturbation gives this phenotype (7):
- cam-1 (Tyrosine-protein kinase receptor cam-1): (allele) WBPaper00006269
- egl-20 (Protein Wnt): (allele) WBPaper00031356
- lin-44 (Abnormal cell lineage protein 44): (allele) WBPaper00003570
- dpy-23 (AP-2 complex subunit mu): (allele) WBPaper00031356
- mig-14 (Protein wntless homolog): (allele) WBPaper00031356
- R06B9.7: (allele) WBPaper00031356
- lin-17 (Frizzled-4): (allele) WBPaper00003570

Phenotype: cell polarity reversed
Contents or structures of the cell are oriented on the opposite side of the cell compared to control animals; In C. elegans, this can result in the fate pattern of descendants being flipped.
Identifier: WBPhenotype:0000155
Parent terms: is a cell polarity variant
